# developmental and epileptic encephalopathy 83

Organism: Mus musculus
Source: Alliance of Genome Resources disease annotations
Evidence codes: IEA electronic annotation

A developmental and epileptic encephalopathy characterized by onset in the first days or months of life of frequent, usually refractory, seizures and profoundly impaired development that has material basis in homozygous or compound heterozygous mutation in the UGP2 gene on chromosome 2p15.

Associated genes (1):
- Ugp2 (UDP-glucose pyrophosphorylase 2): implicated via orthology, IEA based on UGP2 (Hsa)

Identifier: DOID:0112218
Synonyms: Barakat-Perenthaler syndrome; DEE83; early infantile epileptic encephalopathy 83; EIEE83
Parent terms: is a early infantile epileptic encephalopathy; is a autosomal recessive disease; is a developmental and epileptic encephalopathy
